t67-small-intestine_female_4w
Rattus norvegicus (genes given as human orthologs), Harmonizome dataset MoTrPAC Rat Endurance Exercise Training

rat tissue sample identified by [tissue]_[sex]_[age in weeks] (Molecular Transducers of Physical Activity Consortium)

Set type: tissue sample
Association: gene-tissue sample association by differential expression of gene across tissue samples
Measurement: gene expression by RNA-seq

High expression (2):
TNF, MAP3K7

Low expression (5):
CTRB1, CELA2A, DCUN1D2, PNLIP, CLPS
